GO term: transketolase activity
Species: Candidozyma auris
Database: Gene Ontology annotations
Description: Catalysis of the reversible transfer of a 2-carbon ketol group (CH2OH-CO-) from a ketose phosphate donor to an aldose phosphate acceptor.
Identifier: GO:0004802
Parent terms: is a transketolase or transaldolase activity
Aspect: molecular function
Evidence codes: IEA electronic annotation

Genes annotated directly (1):
- CJI97_003688: enables, IEA
